# long QT syndrome 15

Organism: Rattus norvegicus
Source: Rat Genome Database disease ontology annotations
Evidence codes: ISO sequence orthology

A long QT syndrome that has material basis in dominant inheritance of mutation in the CALM2 gene on chromosome 2p21.

Genes annotated directly (1):
- Calm2 (calmodulin 2): ISO from OMIM; ISO from ClinVar PMID:11569915

Identifier: DOID:0110656
Synonyms: LQT15
Parent terms: is a autosomal dominant disease; is a long QT syndrome
